carboxylic acid metabolic process (GO:0019752)
Homo sapiens, miEAA, GO Annotations indirect mature

microRNAs (8):
- hsa-miR-1180-3p
- hsa-miR-1228-5p
- hsa-miR-146a-5p
- hsa-miR-320a-3p
- hsa-miR-451a
- hsa-miR-744-5p
- hsa-miR-769-5p
- hsa-miR-92b-3p
